GO term: choline O-acetyltransferase activity
Species: Gallus gallus
Database: Gene Ontology annotations
Description: Catalysis of the reaction: acetyl-CoA + choline = acetylcholine + CoA.
Identifier: GO:0004102
Parent terms: is a O-acetyltransferase activity
Aspect: molecular function
Evidence codes: IBA biological aspect of ancestor; IDA direct assay; IEA electronic annotation

Genes annotated directly (1):
- CHAT (choline O-acetyltransferase): enables, IDA (occurs in cholinergic neuron; occurs in spinal cord) PMID:1363171; IEA; IBA
